Organism: Homo sapiens
Source: Alliance of Genome Resources disease annotations
Evidence codes: IAGP association of genotype and phenotype; IEA electronic annotation

Associated genes (1):
- GM2A (ganglioside GM2 activator): implicated via orthology, IEA based on Gm2a (Mmu) | implicated, IAGP

Disease: GM2 gangliosidosis, AB variant
A GM2 gangliosidosis that is characterized by normal hexosaminidase A (HEXA) and hexosaminidase B (HEXB) but the inability to form a functional GM2 activator complex.
Identifier: DOID:4795
Synonyms: Activator Deficiency GM2 Gangliosidosis; Activator Deficient Tay Sachs Disease; Activator-Deficient Tay-Sachs Diseases; Gangliosidosis GM2, Type AB; GM2 Activator Deficiencies; GM2 activator deficiency
Parent terms: is a Tay-Sachs disease
